Organism: Mus musculus
Source: miEAA, miRTarBase mature

microRNAs (2):
mmu-miR-1199-5p, mmu-miR-5101

microRNA set: Rgmb
